acylglycerol homeostasis
Homo sapiens, Gene Ontology annotations

Any process involved in the maintenance of an internal steady state of acylglycerol within an organism or cell.

Identifier: GO:0055090
Synonyms: glyceride homeostasis
Parent terms: is a lipid homeostasis
Child terms with annotated genes: triglyceride homeostasis (48)
Aspect: biological process
Evidence codes: IBA biological aspect of ancestor; IDA direct assay; IEA electronic annotation; IMP mutant phenotype

Genes annotated directly (5):
- APOA1 (apolipoprotein A1): involved in, IBA
- APOA4 (apolipoprotein A4): involved in, IBA
- APOA5 (apolipoprotein A5): involved in, IDA PMID:11588264; IMP PMID:15178420; IBA; IEA
- ANGPTL3 (angiopoietin like 3): involved in, IDA PMID:17110602; IEA
- APOE (apolipoprotein E): involved in, IBA

Further genes annotated to more specific terms (44):
ABCG5 ABCG8 ACSM2A ADORA1 ANGPTL4 ANGPTL8 APOC1 APOC2 APOC3 APOC4 BLOC1S6 C1QTNF3 CETP DGAT2 FBN1 FITM2 FUNDC2 GCKR GPIHBP1 HNF4A IL18 LDAH LIPC LPL MAP2K1
MED13 MIR208A MIR33A MIR34A MIR379 MLXIPL MTLN NR1H3 NR1H4 OSBPL11 OSBPL8 PLA2G12B PNPLA2 PNPLA8 RORA SCARB1 SIRT1 SLC25A27 XBP1
